Gene list: IRAK4
Species: Homo sapiens
Database: Harmonizome dataset KEA Substrates of Kinases
Description: interleukin-1 receptor-associated kinase 4. This gene encodes a kinase that activates NF-kappaB in both the Toll-like receptor (TLR) and T-cell receptor (TCR) signaling pathways. The protein is essential for most innate immune responses. Mutations in this gene result in IRAK4 deficiency and recurrent invasive pneumococcal disease. Multiple transcript variants encoding different isoforms have been found for this gene. [provided by RefSeq, Aug 2011] (NCBI Entrez Gene Database, 51135)
Link: http://www.ncbi.nlm.nih.gov/gene/51135
Set type: kinase
Association: substrate-kinase associations from low-throughput or high-throughput phosphoproteomics data
Measurement: association by data aggregation

Genes (5):
IRAK4, IRAK1, PELI1, NCF1, PELI3
